Organism: Saccharomyces cerevisiae S288C
Source: Alliance of Genome Resources disease annotations
Evidence codes: IEA electronic annotation

Associated genes (1):
- PLC1 (phosphatidylinositol phospholipase C): implicated via orthology, IEA based on PLCZ1 (Hsa)

Disease: spermatogenic failure 17
A spermatogenic failure that is characterized by autosomal recessive inheritance of oocyte activation failure following intracytoplasmic sperm injection that has material basis in mutation in the PLCZ1 gene on chromosome 12p12.
Identifier: DOID:0070174
Synonyms: male infertility due to oocyte activation failure; PLCZ1-RELATED CONDITION; SPGF17
Parent terms: is a autosomal recessive disease; is a spermatogenic failure
